Disease: nemaline myopathy 5A
Species: Homo sapiens
Database: Rat Genome Database disease ontology annotations
Description: A nemaline myopathy that has material basis in autosomal recessive inheritance of a homozygous mutation in the TNNT1 gene on chromosome 19q13, with infantile onset.
Identifier: DOID:0110936
Synonyms: Amish nemaline myopathy; ANM; NEM5; nemaline myopathy 5, Amish type; nemaline myopathy, Amish type; nemaline myopathy, caused by mutation in the troponin t1 gene
Parent terms: is a autosomal recessive disease; is a nemaline myopathy 5
Evidence codes: EXP inferred from experiment; IAGP association of genotype and phenotype; ISS sequence or structural similarity

Genes annotated directly (2):
- MVK (mevalonate kinase): IAGP from ClinVar PMID:16835861
- TNNT1 (troponin T1, slow skeletal type): EXP from CTD; IAGP from OMIM; IAGP PMID:10952871; 4 more
